Hypercapnia
Mus musculus, Rat Genome Database disease ontology annotations

A clinical manifestation of abnormal increase in the amount of carbon dioxide in arterial blood.

Identifier: DOID:9001443
Parent terms: is a Respiratory Signs and Symptoms
Evidence codes: IMP mutant phenotype; ISO sequence orthology

Genes annotated directly (8):
- Creld1 (cysteine-rich with EGF-like domains 1): ISO from ClinVar PMID:25741868
- Arg1 (arginase, liver): ISO PMID:19666777
- Pdyn (prodynorphin): ISO from CTD PMID:11311734
- Edn1 (endothelin 1): IMP PMID:8764295; ISO PMID:11230327
- Lep (leptin): ISO PMID:11809994
- Adar (adenosine deaminase, RNA-specific): ISO from ClinVar
- Nppa (natriuretic peptide type A): ISO from CTD PMID:11311734
- Magel2 (MAGE family member L2): ISO from ClinVar PMID:25741868
